# PHO4 (phosphate-sensing transcription factor PHO4)

Organism: Saccharomyces cerevisiae
Source: TFLink, small-scale evidence

Targets (22):
- UGP1 (UTP glucose-1-phosphate uridylyltransferase): array technology/partial DNA sequence identification by hybridization,northern blot [Yeastract]; PMID 20385592, 11180457, 24170807
- SNZ1 (pyridoxine biosynthesis protein SNZ1): array technology/partial DNA sequence identification by hybridization,northern blot [Yeastract]; PMID 18408055, 20385592, 16880382, 24170807
- SPL2 (Spl2p): array technology,array technology/partial DNA sequence identification by hybridization,chromatin immunoprecipitation array,chromatin immunoprecipitation assay,confocal microscopy,full identification by RNA sequencing [GTRD,Yeastract]; PMID 12077337, 11102525, 29236696, 19108609, 15343339, 16880382 and 4 more
- PHO89 (Pho89p): array technology/partial DNA sequence identification by hybridization,chromatin immunoprecipitation array,chromatin immunoprecipitation assay,full identification by RNA sequencing,tag visualisation by enzyme assay,western blot [GTRD,Yeastract]; PMID 21960436, 11102525, 12453218, 29236696, 19108609, 15343339 and 6 more
- ENO1 (phosphopyruvate hydratase ENO1): array technology/partial DNA sequence identification by hybridization,chromatin immunoprecipitation array,chromatin immunoprecipitation assay,tag visualisation by enzyme assay [GTRD,Yeastract]; PMID 17351075, 19108609, 16880382, 27924024, 24170807
- PHM8 (bifunctional nucleotidase/lysophosphatidic acid phosphatase): chromatin immunoprecipitation array,chromatin immunoprecipitation assay,full identification by RNA sequencing,tag visualisation by enzyme assay [GTRD,Yeastract]; PMID 29236696, 19108609, 26179227, 27924024, 24170807, 28485712
- CLN2 (cyclin CLN2): array technology/partial DNA sequence identification by hybridization,northern blot [Yeastract]; PMID 25582350, 20385592, 24170807
- INO1 (inositol-3-phosphate synthase INO1): array technology/partial DNA sequence identification by hybridization,tag visualisation by enzyme assay [Yeastract]; PMID 24170807, 20935143, 16880382
- CLN3 (cyclin CLN3): chromatin immunoprecipitation array,northern blot [Yeastract]; PMID 19108609, 25582350, 24170807
- ASN1 (asparagine synthase (glutamine-hydrolyzing) 1): tag visualisation by enzyme assay [Yeastract]; PMID 19108609, 24170807
- PHO12 (acid phosphatase PHO12): array technology,array technology/partial DNA sequence identification by hybridization,full identification by RNA sequencing,quantitative reverse transcription pcr,tag visualisation by enzyme assay [Yeastract]; PMID 12077337, 11102525, 12453218, 29236696, 20385592, 16880382 and 3 more
- PYC1 (pyruvate carboxylase 1): quantitative reverse transcription pcr [Yeastract]; PMID 24170807, 25825491
- MAE1 (malate dehydrogenase (oxaloacetate-decarboxylating)): quantitative reverse transcription pcr [Yeastract]; PMID 24170807, 25825491
- PIS1 (CDP-diacylglycerol--inositol 3-phosphatidyltransferase): tag visualisation by enzyme assay [Yeastract]; PMID 15755922, 24170807
- RTG3 (Rtg3p): tag visualisation by enzyme assay [Yeastract]; PMID 20162531, 24170807
- CLB2 (B-type cyclin CLB2): northern blot [Yeastract]; PMID 25582350, 24170807
- PHO84 (phosphate transporter PHO84): array technology,array technology/partial DNA sequence identification by hybridization,chromatin immunoprecipitation array,chromatin immunoprecipitation assay,full identification by RNA sequencing,quantitative reverse transcription pcr,tag visualisation by enzyme assay,western blot [GTRD,Yeastract]; PMID 12077337, 11102525, 12453218, 29236696, 19108609, 15343339 and 7 more
- PHO8 (alkaline phosphatase PHO8): array technology,array technology/partial DNA sequence identification by hybridization,chromatin immunoprecipitation assay,electrophoretic mobility shift assay,full identification by RNA sequencing,quantitative reverse transcription pcr,tag visualisation by enzyme assay [GTRD,Yeastract]; PMID 12077337, 1990283, 11102525, 29236696, 19108609, 10801809 and 7 more
- PHO81 (Pho81p): array technology/partial DNA sequence identification by hybridization,chromatin immunoprecipitation array,chromatin immunoprecipitation assay,electrophoretic mobility shift assay,full identification by RNA sequencing [GTRD,Yeastract]; PMID 12136214, 11102525, 29236696, 19108609, 11533256, 16880382 and 3 more
- SNO1 (putative pyridoxal 5'-phosphate synthase): array technology/partial DNA sequence identification by hybridization,northern blot [Yeastract]; PMID 18408055, 20385592, 24170807
- PHO5 (acid phosphatase PHO5): array technology/partial DNA sequence identification by hybridization,chromatin immunoprecipitation array,chromatin immunoprecipitation assay,electrophoretic mobility shift assay,footprinting,full identification by RNA sequencing,northern blot,tag visualisation by enzyme assay [GTRD,Yeastract]; PMID 11102525, 2664469, 22182244, 29236696, 19108609, 9566882 and 9 more
- GIT1 (Git1p): array technology/partial DNA sequence identification by hybridization,chromatin immunoprecipitation array,chromatin immunoprecipitation assay,enzymatic study,full identification by RNA sequencing,tag visualisation by enzyme assay [GTRD,Yeastract]; PMID 15145930, 19108609, 12912892, 15343339, 16880382, 27924024 and 2 more
